RBSN (rabenosyn, RAB effector)
Homo sapiens, ChEA3 tissue library, osteoblast

Content: genes co-expressed with the factor in samples of this tissue

Co-expressed genes (300):
WDR35, DIS3L, GPBP1, MKLN1, ZNF354C, ELK4, ELF2, AHNAK, BMPR1A, FAT4, ARID2, ZNF615, ZBTB37, NHLRC2, SESTD1, SETBP1, PGAP1, SERAC1, ZNF441, CEP68, PLEKHM3, HDAC4, MATR3, SNX21, MAP3K2,
TTBK2, ARHGEF12, PPM1A, FGF7, KIAA1143, ARHGAP21, RAPGEF2, ZFYVE16, ZNF510, ZNF573, PHIP, GAB1, ZBTB44, PHC3, RP11-212D19.5, ZNF592, CENPC, GALNT1, SLC30A1, RALGAPA1, MID1, SESN3, PTPRG, KANSL3, BMI1,
XRN1, ZFAND4, PLCE1, AHR, PLCL1, FBXW2, ZNF664, SMAD5, ZNF621, SP4, ZYG11B, TDRD3, PLPP3, IGFBP5, SP3, CNOT6L, KIF27, PRKD3, TOR1AIP1, SPIN1, NOTCH2, FAM20B, ARHGAP32, LEPR, ALDH3A2,
PEX1, FAM120C, CROT, IFT38, KMT2C, FOXC1, PDE5A, NR1D2, ZNF704, PLCD4, SIK2, TBC1D5, SHPRH, PCNX1, SLC5A9, ZNF17, SECISBP2, FLRT3, SNRK, DNAJC27, ZNF521, ZNF331, DOK6, TNKS, EYA4,
TMX4, SOS2, ZFYVE9, ULK2, FGF14, PER3, SMAD4, KLHL15, NEO1, ADCY2, ZNF619, SPPL2A, PCM1, ZBTB14, SCAF8, NAB1, PIP4K2B, EPC2, BAG5, ZNF148, FRS2, SCAF11, CDK5RAP2, BRD10, MDFIC,
C6orf89, MED13, ARHGAP5, FAM135A, ZNF624, SETX, USP25, MTX3, JMY, AGFG1, RIMS4, SAMD8, DOP1A, SLC23A2, ZNF678, CARF, FER, SP1, SPTLC3, SIX4, CCNI, LATS1, ETAA1, TAS2R3, PDS5A,
NRDE2, NF1, CPLANE1, CAMK1D, VPS13B, FAABTP, OR2C3, HECTD1, PDZD4, ICE2, RSPO2, ANGEL2, HYCC2, ZNF181, SLC4A4, PIKFYVE, COL14A1, PALS2, ZC3H12B, HMCN1, CAND1, TAOK1, CRY2, RP11-266K4.1, ANKRD18EP,
ZNF214, CHRD, AUTS2, PRKAR1A, USP24, N4BP2, AC104304.4, ZSCAN23, RSBN1, ASB7, SLC4A10, CAPN7, DENND4C, CPA1, GABPA, VPS13D, ZKSCAN8, SLC35F4, CEP97, UBXN7, CYP2U1, ASH1L, INO80, TRIM2, RBM12,
CCDC180, NAPEPLD, TGFBR1, KCTD3, RBM12B, PAXBP1, NAALADL2, THUMPD1, SH3GL1P2, TEX35, MYLIP, ZNF852, ZNF570, SEC22C, HCFC2, AFTPH, EFCAB7, JAM3, GTF2I, ANO2, BMPR2, KAT6A, CPNE3, CYP1B1, CDK14,
DISP1, KCND3, MUC20, CDC50B, MTMR3, NIPBL, RP11-96C23.11, CEP95, ZNF304, FCHO2, DRC3, ALG9, SMCHD1, KCNIP4, ESYT2, APPL1, BMS1P3, ZNF398, OLFML1, CCNT1, IQSEC1, DMXL1, MLXIPL, TRAPPC11, HIPK3,
BICRAL, NUDT3, ZNF33A, SLC2A12, PDS5B, SPTBN1, KRR1, PIK3R4, ADCY9, TLL2, GTF2IRD2B, ADD3, MBTD1, DPP8, CYBRD1, RNF139, SBF2, ALG10B, ZNF318, TEAD1, DNAH10OS, NCOA2, EGFR, PDZD8, HLF,
SPTAN1, ERCC6L2, CNTNAP2, IRX6, USP34, KIAA0232, JMJD1C, ZNF808, ZNF708, ZNF652, ZFP91, RNASEL, ZC3H11A, ARHGAP28, MYNN, DENND2C, TMEM106B, RB1CC1, MFAP5, UBTD2, RASGEF1B, NRIP1, RBMS1, WDFY3, EBF3
